# TG(18:3(6Z,9Z,12Z)/20:1(11Z)/18:4(6Z,9Z,12Z,15Z))

Organism: Homo sapiens
Source: Harmonizome dataset HMDB Metabolites of Enzymes
Set type: metabolite
Association: protein-metabolite associations by manual literature curation
Measurement: association by literature curation

Genes (34):
PLB1, APOB, PNLIP, DGAT1, APOE, CES1, LIPC, LIPG, CPT1A, PNLIPRP2, LIPF, CPT1B, LPL, PNLIPRP1, LIPE, APOC3, PNPLA3, APOA4, MGLL, CD36, CPT2, CEL, CETP, LIPA, APOA5,
MOGAT3, MOGAT1, P4HB, MOGAT2, APOA1, DGAT2, MTTP, PNPLA4, SLC27A1

Link: http://www.hmdb.ca/metabolites/HMDB53007
